Organism: Homo sapiens
Source: ChEA3 tissue library, brain
Content: genes co-expressed with the factor in samples of this tissue

Co-expressed genes (300):
PRR35, CBLN3, GABRA6, DAB2IP, GRM4, MTCL2, SHISA8, AVPR2, LCN8, GRIN2C, TSPAN9, SKI, NXPH3, GNG13, SLC22A31, CHGB, PVALB, PCP2, SPOCK2, TNXB, FAT2, CSDC2, ATN1, TLE2, ZIC1,
IL16, DAO, GABRD, KCTD2, ABLIM1, TIAM1, MTCL1, MDGA1, CHN2, SAMD14, NRXN2, KCNC1, KCNK9, AC072052.7, PKD1, MTSS2, SEMA3G, PLK5, CIC, NISCH, TMEM151B, CAMKK2, KLC2, CRTAM, TLE5,
WSCD2, SPTB, MAPK8IP3, BARHL1, CACNG7, PPP2R5B, CNPY1, SYT2, MCF2L, TUBB4A, NPTX1, SCRT1, NDRG4, FAM131B, KRT31, IQSEC3, BARHL2, CASP12, KCND2, ZIC4, CRTC1, LMAN1L, ITM2B, KCNC3, DOC2B,
PRRC2A, GDI1, SPOCK1, PLCXD3, SLC8A2, CADM4, PRRT2, CLDN9, PPFIA4, ZP2, CDH22, MT-ND4L, AJM1, FAM131C, ACAP3, CALN1, CDC42BPG, AP002530.2, CCDC85C, TLR9, ALDOC, HID1, CPLX2, ENO2, ANK1,
PDIA2, CLSTN3, ABTB1, PLEKHG5, ATP6V1G2, NFIX, NRIP2, NLGN2, MT-ATP8, CYP26B1, TMEM63C, GNB1, SREBF2, CADM3, STXBP1, CBX7, SBF1, APBB1, APC2, GRINA, AC138969.4, ATP1A3, SYNGR1, TMCC2, TMEM178A,
FBXO31, GRK2, CDKN1B, ANAPC2, SRCIN1, SLC12A5, HPCAL1, ATP2A3, PIP5K1C, GRID2IP, ATP1A1, PRR12, CKMT1B, RAB37, BCL6, POLR2A, CNTFR, PKD1P1, INPP5J, RP11-216L13.21, MT-ND2, ZBTB18, SPTBN2, KLF9, TEF,
CHRD, ARHGEF10L, IRF2BP1, COL27A1, AC000078.5, GRAMD1B, SLC9A3, PRR36, ABLIM3, ADAM11, MAPK8IP2, CA4, CLIP2, SH3GL2, ARHGAP23, MEF2D, ZFYVE28, SCN1B, CTIF, ADGRL1, EEF1A2, SCAF1, SCAMP5, STMN3, MLLT6,
CACNA1G, TNPO2, PHYHIP, DNAJB2, RELN, MAP4, RP5-1187M17.10, GPR162, GGT7, ARHGEF33, CLSTN1, SPPL2C, TRIM3, TOM1L2, KCNK1, GOLGA7B, TPCN1, INPP5A, PSAP, GABBR1, ADD1, GRM1, NR1D1, FKBP8, STX1B,
CAMK2B, SHANK1, UPF1, PDZD4, SEMA6C, HTR5A, WBP2, CAMTA2, CELSR2, GSK3A, HR, MINK1, TSSK5P, KIAA0513, CTSF, CLIP3, RGS11, DNER, SNRNP70, ZC3H7B, SLC22A17, RUSC2, DLG4, MADD, MAPRE3,
KIF1A, TTYH3, MAPKBP1, NDRG2, TSPYL4, SV2A, ATP1B2, EPDR1, KLC1, CELSR3, DNAJC5, ARHGEF25, SCRN1, GNAS, L1CAM, ATP6V0E2, MAST1, KAZN, SNAP91, SHF, TMEM240, C14orf132, USP20, RP11-5A19.5, FAIM2,
TPRN, RHOB, SLC1A6, B4GALNT1, FASN, NPIPA1, RAI1, MEGF8, RPS6KA4, RBFOX3, ARHGEF17, OGDHL, MAN2A2, CNTNAP1, CA8, GNAO1, PLCH2, ATP2A2, IGLON5, PPP1R9B, MT-ND4, LLGL1, RNF112, MMP24, IGSF8,
MXD4, CEP170B, PRRT1, RALGDS, NIPAL3, GAS7, BRSK2, REEP2, ABCG4, MGAT3, NMNAT2, THRA, SHISA6, UBA1, ZBTB4, LRRC4B, HRH3, FLT3, CAMK2N2, NACC2, PLXNB2, MAP1LC3B, GNA11, SHANK3, KNDC1

Transcription factor: EN2 (engrailed homeobox 2)
